# Chronic bronchitis

Organism: Homo sapiens
Source: Enrichr library PheWeb 2019
Set type: genes mapped to variants associated with a trait
Resource: http://pheweb.sph.umich.edu/

Genes (22):
S100A7A HTR1F TMEM178A TBX20 MAML2 TG SH2D4A ATP6V0A4 DLX6 DPY19L1 CTNNA2 NCKAP5 TMEM130 GOLGA6L6 ALDH1A1 AC108868.1 E2F7 ATP2B2 VPS13D FAM27E2 NPSR1 KDM4C
